CALCIUM
Homo sapiens, Probes & Drugs

Targets (4):
- SPTBN1 (spectrin beta, non-erythrocytic 1): agonist
- TNNC1 (troponin C1, slow skeletal and cardiac type): agonist
- TNNC2 (troponin C2, fast skeletal type): agonist
- ATP2C1 (ATPase secretory pathway Ca2+ transporting 1): agonist
